Organism: Xenopus tropicalis
Source: Alliance of Genome Resources disease annotations
Evidence codes: IEA electronic annotation

Associated genes (1):
- erbb2 (erb-b2 receptor tyrosine kinase 2): implicated via orthology, IEA based on ERBB2 (Hsa)

Disease: mammary Paget's disease
A breast adenocarcinoma that has material basis in epidermal Paget cells, which are malignant glandular epithelial cells with abundant and clear cytoplasm, usually containing mucin, and pleomorphic and hyperchromatic nucleus.
Identifier: DOID:3443
Synonyms: mammary Paget disease; Paget's disease; Paget's Disease of Breast; Paget's Disease of the Breast; Paget's disease of the nipple; Paget's disease of the nipple and areola
Parent terms: is a ductal carcinoma in situ; is a breast adenocarcinoma; is a breast carcinoma in situ
